GO term: positive regulation of transport
Species: Mus musculus
Database: Gene Ontology annotations
Description: Any process that activates or increases the frequency, rate or extent of the directed movement of substances (such as macromolecules, small molecules, ions) into, out of or within a cell, or between cells, by means of some agent such as a transporter or pore.
Identifier: GO:0051050
Synonyms: up regulation of transport; up-regulation of transport; upregulation of transport
Parent terms: is a positive regulation of biological process; is a regulation of transport
Regulates: positively regulates transport
Child terms with annotated genes: positive regulation of vesicle fusion (28); positive regulation of nucleobase-containing compound transport (6); positive regulation of lipid transport (103); positive regulation of intracellular transport (149); positive regulation of transporter activity (80); positive regulation of organic acid transport (63); positive regulation of transmembrane transport (259); positive regulation of monoatomic ion transport (256); positive regulation of endocytosis (207); positive regulation of secretion (449); positive regulation of protein transport (310); positive regulation of neurotransmitter transport (37); positive regulation of amine transport (56); positive regulation of transport across blood-brain barrier (1); positive regulation of mitochondrial outer membrane permeabilization involved in apoptotic signaling pathway (9); positive regulation of synaptic vesicle transport (2); positive regulation of melanosome transport (1); positive regulation of synaptic vesicle recycling (17); positive regulation of transcytosis (2); positive regulation of intralumenal vesicle formation (2); positive regulation of sodium-dependent phosphate transport (3); positive regulation of synaptic vesicle clustering (8); positive regulation of oligopeptide transport (2); positive regulation of renal water transport (1)
Aspect: biological process
Further genes annotated only to more specific terms: 1068
Evidence codes: IEA electronic annotation; IGI genetic interaction

Genes annotated directly (1):
- Slc30a3 (solute carrier family 30 (zinc transporter), member 3): acts upstream of or within, IGI with Slc17a7 PMID:15860731

Genes annotated directly: involved in, IEA (8):
- Syt7 (synaptotagmin VII)
- Irs2 (insulin receptor substrate 2)
- Cask (calcium/calmodulin dependent serine protein kinase)
- Hip1r (huntingtin interacting protein 1 related)
- Kcnn4 (potassium intermediate/small conductance calcium-activated channel, subfamily N, member 4)
- Drd2 (dopamine receptor D2)
- Rufy4 (RUN and FYVE domain containing 4)
- Itgb1 (integrin beta 1 (fibronectin receptor beta))
